GO term: sphingosine biosynthetic process
Species: Saccharomyces cerevisiae S288C
Database: Gene Ontology annotations
Description: The chemical reactions and pathways resulting in the formation of sphingosine (sphing-4-enine), trans-D-erytho-2-amino-octadec-4-ene-1,3-diol, a long chain amino diol sphingoid base that occurs in most sphingolipids in animal tissues.
Identifier: GO:0046512
Synonyms: sphingosine anabolism; sphingosine biosynthesis; sphingosine formation; sphingosine synthesis
Parent terms: is a sphingosine metabolic process; is a diol biosynthetic process; is a sphingoid biosynthetic process
Aspect: biological process
Evidence codes: IBA biological aspect of ancestor

Genes annotated directly: involved in, IBA (4):
- LCB2 (serine C-palmitoyltransferase LCB2)
- LCB5 (sphinganine kinase LCB5)
- LCB4 (sphinganine kinase LCB4)
- LCB1 (serine C-palmitoyltransferase LCB1)
